Rabies
Homo sapiens, Harmonizome dataset DISEASES Text-mining Gene-Disease Association Evidence Scores 2025

A viral infectious disease that results_in inflammation located_in brain or located_in spinal cord, has_material_basis_in Rabies virus, which is transmitted_by bite of an infected animal, or transmitted_by contact of mucous membranes with saliva of an infected animal. The infection has_symptom fever, has_symptom headache, has_symptom prickling or itching sensation at the site of bite, has_symptom anxiety, has_symptom confusion, has_symptom agitation, has_symptom delirium, has_symptom difficulty swallowing, has_symptom hydrophobia, and has_symptom paralysis. (Human Disease Ontology, DOID_11260)

Set type: disease
Association: gene-disease associations from automated text-mining of biomedical literature
Measurement: association by text-mining

Genes (513):
RIC8B, SLC17A6, ERVW-1, SLC32A1, CD4, CD8A, IFNG, PVALB, THBS1, TLR3, SYN1, ACE2, IFNA1, TLR7, IL2, IFNB1, ERVFRD-1, OCA2, ERV3-1, ALB, TNF, SYN3, CAMK2A, GAD1, GAD2,
IL6, FOS, MYOM2, ITIH4, SYN2, PMCH, CHAT, SLC17A7, CAV2, IFIH1, IL10, SST, IL4, PXDNL, PXDN, GOLPH3, IRF3, DYNLL1, RBFOX3, CSF2, IL1B, SH2D3A, CALB1, FURIN, TLR4,
TH, TLR9, TLR8, CXCL10, H2BC21, MBP, CD63, GYPC, SLC17A8, CCR5, IFNAR1, CD81, TSG101, CD9, SYP, EIF2AK2, BACE1, GTPBP1, TLX3, STAT1, SLC6A5, LHX6, AGRP, TMPRSS2, KIAA0753,
MAST2, CCL3, NGFR, PDYN, IL1A, PRSS57, HCRT, MAVS, DHX58, TLR2, CD80, GFAP, CD40LG, ENPEP, VIP, LEP, DRD1, CCL2, CD40, CD19, CD86, AGFG1, SH2D3C, CALB2, IFNA2,
MOG, NPY, ACTB, STAT2, MX1, CCL5, IRF7, NRCAM, FCGRT, IL17A, MYD88, SIM1, OAS1, IL5, LHB, IFNA17, HSPA4, PTPN4, RNASEL, CD46, GAPDH, OXT, PYDC1, IFNA4, PSMD2,
NPM1, VSX2, MYBPH, FCGR3A, FOXP2, NTSR1, IFNA5, BCL11B, IKBKE, IL18, IFNA10, IFNA6, IFNA13, IFNA16, IFNA7, IFNA14, IFNA8, ITGAX, IFNA21, PHGDH, CXCL8, ACKR1, DBX1, AAK1, TBK1,
APP, CD27, TFRC, EMX1, ISG15, CD209, GP2, ITGAM, CRH, INS, RNGTT, PTPRC, OAS2, OAS3, IL13, IL7, TRIM25, TGFB1, PRF1, IFIT2, EEF1A1, MAPRE3, PSEN2, TK2, MIOS,
OPRM1, EEF1A2, IL15, LAMP1, CGAS, BDNF, VPS4A, SDCBP, ERCC6, CXCR4, ICAM1, GPT, DPP4, TLR5, FCGR3B, LOX, GLB1, IFIT1, CD69, TBR1, MC3R, CRP, RAB11A, AIF1, DNTT,
NCAM1, DLX5, ASZ1, NEDD4, SYT6, TNFSF13B, RELN, RPL10A, CCL4, EGFR, RORB, CASP3, NRP1, RSAD2, SNCA, AGO2, MFGE8, DRD2, CD274, GZMB, GAL, CD47, SLC6A3, CD28, ATAD1,
POMC, DLG4, CASP1, FCGR2A, ACE, OXTR, PPP1R1B, NECTIN1, NGF, GDNF, LY75, HSP90AB1, LY75-CD302, CR2, GRM2, BST2, HSP90AA1, SPECC1, CCK, SIGLEC1, ARRDC1, FOXP3, NFKB1, SLAMF1, KPNA4,
PCP4, NMS, THY1, IRF9, JUN, CTLA4, ITGA4, STAT3, CARTPT, FAS, CXCR5, SNAP25, CHRNA4, SARM1, DBH, RAB27A, TLR1, GGN, NPAS1, PDCD6IP, SDC1, ERBB2, PF4, FASLG, PRKCD,
HPCAL4, TAC1, DHODH, NELFCD, FEZF2, APOE, SELENOW, ADGRL2, NDNF, VAMP2, TBX21, PENK, CD44, LTF, NLRP3, RAG2, RAB5A, GCNT7, SATB2, EFNB2, TRAF3, CUX2, ARHGEF6, CRHR1, PPP1CA,
HLA-A, GRIA1, RHO, TRIM5, IFITM3, TP53, PRLH, ARF6, BCR, ISL1, SUCO, TPH2, CXCL9, PITX3, ADGRL3, AKT1, NECTIN4, CTSL, CD55, AP2M1, EFNB3, EIF4G1, CSF3, EGF, DICER1,
CEL, EIF4E, CCR7, CDR2, IL33, FGF2, HSPA8, SERPINA5, PLAT, MAP2, PAPOLB, FN1, CAV1, CD82, IL1R1, RLN3, CANX, NTS, CTAG1B, IZUMO4, CPLX3, OPN4, CXCR3, BSG, MTOR,
TSPAN8, UCN3, C3, KCNJ6, PAPOLA, IFIT3, RAB35, ZP3, FCGR2B, MPO, PTEN, CLEC7A, TCF3, PVR, CNTNAP2, SLC30A3, IFNAR2, SMPD3, OLIG2, NDFIP1, MYC, ADM5, CD38, GAK, PAPOLG,
TTR, MAGEA3, AMIGO2, PMEL, CASP2, LOC102723407, XRN1, EPO, CXCL12, CTSS, CXCL11, CLDN5, HLA-DRB1, CTSB, CD276, PDCD1, ICAM3, CXADR, HTT, CD207, GNB4, APOBEC3G, LPP, PRKCG, HTR3A,
CHMP4A, PNOC, RPUSD2, AGT, OCLN, INSC, DNAH8, CD5, NXPH4, NES, HMGB1, IRF1, PRNP, CD70, CTRL, SLC10A3, MAG, HOMER1, ANKRD49, FNBP1L, BCL2, CALR, CEACAM5, MX2, MBL2,
ADCYAP1, TRAT1, AIM2, DCP2, NOD2, CLEC4M, SELL, NXPH3, UBA7, GPR151, RAG1, SUN1, GPHN, F9, BIRC5, CREB1, CKB, FOLR1, IFIT5, TJP1, HLA-B, CRHR2, TBL1X, IL3, LGI1,
SDCBP2, CKM, CXCL13, CKMT2, CKMT1B, MAPT, MUC1, TNFSF10, TRAF6, COLGALT2, TNFSF4, EN1, C1QTNF4, NOS1, NRXN1, VGF, NRXN2, UNC93B1, ENG, GAP43, RBM8A, GSX2, F3, SCNN1A, SOD1,
PIK3CG, FUT2, TANK, CRY2, IL22, CD83, LEPR, TPBG, VPS28, PFDN1, ITGAE, VCAM1, RAB3IL1, MMEL1, TMBIM4, KCNJ2, NTNG2, JAK1, FEV, CHODL, GP5, C4A, GRIA2, CCL20, HSPA5,
DCX, GRIK4, ST3GAL4, CCR2, IFNL2, MTMR4, IFI16, MC4R, CALCA, TNFRSF4, HSPD1, SOCS3, CNP
